Organism: Mus musculus (genes given as human orthologs)
Source: Harmonizome dataset MPO Gene-Phenotype Associations
Set type: phenotype
Association: gene-phenotype associations from phenotyping studies of knockout mice
Measurement: association by various assays depending on phenotype

Genes (15):
C3, CD28, CD4, CX3CR1, FAS, FASLG, IL6, LGALS3, MAVS, MGAT5B, MMP2, NLRP3, PPT1, PRF1, TGFB1

Set: brain inflammation
Link: http://www.informatics.jax.org/searches/Phat.cgi?id=MP:0001847
